ChIP_THAP11_20581084
Homo sapiens, Harmonizome dataset ESCAPE Omics Signatures of Genes and Proteins for Stem Cells

Study: PMID:20581084
Set type: PubMedID
Association: gene-PubMedID associations by PubMedID of publication reporting gene signature
Measurement: association by data aggregation

Genes (824):
ZCCHC7, MAP2K5, PRADC1, MCM3AP, MATCAP2, RHBDD3, SUCLG1, TMEM129, ZNF691, PTDSS2, DCAF17, TRAPPC13, SFXN5, ATP5PF, CPOX, TIAL1, AMMECR1L, GTF2E1, ETFDH, ZNF646, PHB1, ELMOD3, ZW10, PAPOLA, SDCCAG8,
CBR4, CLK3, DNM1L, U2AF1L4, NEK4, SNX17, ATP13A2, CEP97, ZNF142, DNAJC18, NKIRAS1, ZFYVE1, ZNF444, PHF23, SLC35B4, IFRD2, MEI4, RPL26, TLN1, H2BC11, ABHD8, MAP3K10, ATP5F1E, DNAJB12, CREB3,
NAPB, CAPN15, NDUFA3, CA11, RO60, FCSK, TMEM63B, PRMT6, ARSK, SNAPC3, GTF2I, LRWD1, TACC3, KIF13B, EXO1, ZNF606, TMEM74, COQ10A, ING1, CTU1, RNF216, IRF2BP1, CRYZL1, TRAP1, ZNF787,
ZNF354A, TPGS1, CNTF, SH3BGRL2, DENND1A, AHCYL2, CIPC, DDX31, TRIP4, KPNA3, ZBTB45, GOSR1, WDR70, THYN1, ACADVL, KANSL1, SGSM3, KCTD17, TRUB1, VPS50, HTRA2, ATP6V1D, LETM1, KLHL28, SYT3,
VEZT, TMOD3, PLEKHA1, TMEM147, HDHD5, SLC12A6, MFSD11, ARMC6, PCGF6, CCT4, HAUS1, PHACTR4, JTB, SEL1L, UBAC1, ANAPC10, MARS1, NDUFB2, FANCG, NDUFV1, AGAP1, DDX23, GPD1L, RPL7L1, SNAPIN,
PTCD3, IQGAP3, TMEM161A, ZNF416, RPS26, DDX47, IMMT, C19orf47, ALKBH8, CDK19, EIF2S1, DRG2, ZNF112, QTRT2, NDUFS7, RPL36, RRP8, WDTC1, DDX46, C2CD3, CPEB3, FEM1A, TACO1, ZNF780B, VPS52,
ENKD1, MACROD1, NDUFS6, ZFP41, FBXO48, INTS1, NLE1, GSK3A, UBE2D1, WDPCP, GINS3, VPS25, SMARCD1, NAA38, CEP162, GAB1, KBTBD7, JARID2, HIKESHI, SPHK2, WASF1, PSMB3, BBS9, RAB1A, RDH13,
LMNB2, KCTD5, KIF2C, XKR8, EML6, PPP2R5B, FAM168A, ZNF566, PHF12, DAZAP1, SLC38A9, TAB1, SETMAR, RPAIN, ZFR, HEXIM1, DPM2, METTL8, LCORL, ME2, PLAA, NCBP3, UNK, NUDCD1, SLC31A2,
GLG1, KBTBD6, KIF5C, PPP4R3B, SERPINI1, ZNF226, TBC1D7, TRPC2, MED24, ACLY, PPP6C, BRME1, CNOT4, SEC11C, IFT20, EXOC4, TMEM214, ZNF274, YWHAE, STRADB, POP1, CREBL2, DYNC1H1, DNM1, CCDC18,
CHMP4B, RNF44, CYB561D2, TMED4, GOT2, TERF2, MDH1, ZNFX1, MYL6B, MED4, MZF1, TMEM102, CHCHD6, CIAO2A, GTSE1, PPCDC, GPT2, RIDA, FYTTD1, JRK, BTF3L4, PSMA2, ZCCHC4, ERP44, PDE6D,
MAX, CDCA3, ZRANB3, TOR1AIP1, TFB2M, CNST, RNF185, RANGAP1, CFL1, DYNC2LI1, SCRIB, PPP1R3C, ZNF189, BUB3, UCKL1, FYCO1, PA2G4, FOXA3, RAD18, SLC35B2, CIC, RUBCN, ACAD8, KMT2B, NUP88,
RDH14, DESI2, HIRIP3, ZNF445, CNOT8, COPS4, AIRIM, AMT, STOML2, CDK12, CDIP1, ZNF780A, ING3, ZNF235, MVB12A, ECD, RPLP2, RIC8B, C12orf43, FBXW11, KATNAL1, CLEC16A, RTTN, ACP2, TUFM,
CALCOCO1, ATL3, UBLCP1, C8orf76, ZC3H11A, SHMT2, TOMM20, ZNF169, STK10, WBP2, TAF8, FBXW8, CDC25A, METTL18, H2BP2, NOP16, MEN1, EDEM3, RNASEH2C, PRPF4, TSSC4, ZNF276, THAP11, RNF121, POLQ,
MAU2, MRPL19, CDK5, CHCHD4, SRSF2, RPS23, TXNDC15, RAD51, ATP5MC1, RABL3, BCKDK, MAF1, TMEM59, SRPRB, TCEANC2, THUMPD3, RNF115, CDC26, SHARPIN, TRIR, ERI3, EIF2S2, PCBP2, BRD3, PLD3,
ENY2, CBX1, ARL14EP, COPS8, BTRC, NECAP2, POLR1A, TMED5, IFT70B, NCLN, TBPL1, XTBD1, STMN1, POMT1, COG8, GATB, PDE4DIP, PSMB1, EIF4A3, PSMG3, NME1, CDC34, ZNF239, PCM1, KCTD21,
NMT1, SLC25A19, H2AC11, RETSAT, CYB5D1, ABCE1, FBXO46, CDCA8, ZNF436, R3HCC1L, EEF1AKMT2, ALG14, UBE2N, CTF1, CNTD1, SLC27A1, THOC6, TFIP11, BANF1, ADAM22, MRPL50, RPS3, INPP5B, RPL18, MITF,
WRAP73, RAB8B, ITPR1, ZFP91, CCDC117, ATF4, STRN, XPOT, NUTF2, ARL10, SF3A1, MTR, ILK, TBCK, ZNF668, CNPY4, CBLL1, ZFHX2, SUGP1, PSMD11, DPYSL5, PABPC1, USP48, OPA1, NUP133,
SPCS2, BET1, RPS19BP1, ASXL1, EDEM2, ITSN1, ARMH3, DDX19A, STAU1, ESPL1, PRPF8, ARMC8, TRIM23, DAD1, NDC1, ZNF768, THRAP3, SAMD12, RAB1B, IFT46, ATP5MC2, ZCWPW1, ZKSCAN3, TNFAIP1, EAPP,
FBF1, FAM234B, MRPS22, MEPCE, YBEY, MXI1, SUPV3L1, CLPP, ZFP82, MIMS1, ODR4, LAMTOR2, MRPS25, UQCR10, TMEM115, POMGNT2, VRK1, ZMAT5, CMAS, PSENEN, ANKRA2, SLC9A8, REXO2, H2BC15, TTBK2,
CLSPN, IFTAP, ADPRS, SNX3, FTO, GPANK1, NUP153, GTF3C4, DMAC1, PPRC1, ZNF286A, PPP2R3C, SMNDC1, ZBTB7A, ZNF24, SRSF1, DERL1, PGM2L1, CTSB, STX16, H4C14, ZFYVE19, RPL15, FAM53C, FAM78A,
TOR2A, STX4, DNMT1, NFKBIB, BICD2, PASK, DCAF1, PPP1R7, TPR, FIRRM, SWT1, PPP1R12B, TLE4, BIRC6, ABCB8, FAM149B1, PHF13, WNK1, GMPPA, NSL1, TIMM13, TRAPPC3, SNX16, L3MBTL2, ATG4C,
ARV1, RPIA, POLR1B, RPS27L, USPL1, PURG, GFUS, C1orf159, PRIM1, CLDND1, NPRL2, RPS18, TMEM11, MYNN, ZNF770, RBBP9, CENPN, ZCCHC8, PIGU, IPO13, YWHAG, SLC9A1, SHPK, XRN1, COPE,
GTPBP2, TMED9, HAUS6, CRTC2, INTS9, TRMT1L, PANK3, ORMDL3, PRCC, CLDN12, PIK3R2, RAB3C, PCNP, CANT1, VTI1B, PRPF19, MFN2, CCDC90B, C3orf38, LZTR1, BANP, HIGD2A, ZNF354C, OTUD4, NR6A1,
RPS12, KSR1, HP1BP3, KAT2A, PTPN23, FAM185A, ZNF263, NR1D1, CDIPT, CHORDC1, CTDP1, RPL23A, SERTAD3, COA3, UBQLN4, CC2D1A, DFFA, ZNF8, TAF6, MRPL32, INO80E, ZFC3H1, ABRAXAS2, SMUG1, RBL2,
RNASEH2A, CACYBP, ATP5PO, HSD17B4, FNTB, CHCHD3, PPIP5K2, INPP5F, ZFP1, ARHGAP19, NBR1, HEXIM2, CCT7, DDX39A, MTMR6, TMTC3, DDX49, MAP2K6, LLGL1, DHX8, ZNF174, MPI, CSDE1, GEMIN6, TTC13,
RPGRIP1L, TIMM10, NUDCD3, MORF4L1, BACE1, CCDC157, MED27, NSD3, CASTOR3P, EXOC8, HSPA13, BRCA1, NDRG3, TFAP4, TIMM22, ZNF219, SIRT2, SSU72, PIGC, RNMT, CSNK2B, PPME1, HCFC1R1, EIF1AD, AHCY,
AP2S1, MED11, TARBP2, CLP1, ABLIM2, FGD6, PELI1, CTIF, AHDC1, RHBDD2, WAPL, M6PR, GSTZ1, PNKD, CNIH4, POMT2, ZNF790, SNX27, EMSY, NDUFB7, TMEM138, ZNF32, CTNS, TBX6, CYB561A3,
CEP164, SNRPA, RAB29, DGAT1, MRPL54, BCS1L, PDCD10, RBM6, IFT88, RPS27A, DIS3, ZNF729, KRR1, CENPT, AAK1, ZNF496, PEMT, RBM38, THAP2, JOSD2, MRPS33, ADO, SLC9D1, NUP54, DCUN1D2,
AZI2, GTF2H4, CCPG1, FSD1, ZNF551, DNAJC17, IRF3, SPECC1, ATPAF2, TUT1, KRABD3, EIF3G, GPR108, CEP170, EWSR1, SETD1A, NIP7, TCOF1, CMC2, CPAP, ZSCAN22, COMMD9, GIN1, ZFYVE28, ABCD4,
ZNF692, H2AC15, PSMG1, KLHDC4, RPS20, NEDD8, KIF3C, RNF10, IGFLR1, C17orf75, TRIM41, AIMP1, RAB33B, BOD1, WRN, USP5, GID4, H4C8, LSM10, ZBTB8A, ATP6V1F, DHX33, H1-5, AP2M1, GTF3C6,
STK25, MRPL44, NXPE4, BCL2L12, MRPL34, ST3GAL2, PPP1R12C, HMBOX1, SUGP2, SESN1, NOMO1, TCEA2, ZFP28, UBL3, MIB2, COMMD5, CCDC126, DYM, R3HDM1, TXNDC12, EIF4E, RAD1, POLDIP3, BRIX1, RPP21,
PRKAB2, UTP15, TMEM245, GSPT1, AUP1, HIF1AN, EIF2B4, CEP57L1, CDK8, PANK4, IFRD1, DNAJC7, GMPR2, MMACHC, SMPD3, SERBP1, RAB30, DYNC1I2, UCHL5, AAMP, GABPA, NPL, RSBN1, ARHGAP44, ERCC1,
PEX26, MOCS1, COX7C, ABCC5, REXO4, TMEM43, PIGO, B3GALNT2, SEC61A1, DPF1, ABCF2, NFXL1, CLCN7, PDIA5, SDHAF3, DSTYK, SAP130, SKP2, WRNIP1, INVS, FGFR1, LMBRD2, ZSCAN20, ZNF2
